# hsa-miR-3180-3p

Organism: Homo sapiens
Source: Enrichr library TargetScan microRNA 2017
Set type: predicted targets of a microRNA
Resource: http://www.targetscan.org/

Genes (1474):
GRIN2D, TRIM31, SIRPA, DGKZ, SLC25A1, UFC1, SPI1, ERVV-2, MAL, MBD6, NBEAL2, SLC39A11, SALL1, TNRC6A, LRP1, CSK, BCL7A, RAB40C, CCDC149, CABLES1, KMT2D, CHST1, SOX17, MINK1, ANKRD52,
RELA, BICDL1, CD44, HSPB7, WARS2, SRGAP3, MAP2K7, ACAD9, MAP3K14, SYT7, IGF2BP2, CPLX1, PTP4A3, CEP63, ICA1, AGAP3, FKBP8, ARC, RAB11B, OLIG1, ATP6V0C, CASK, CRMP1, HMX2, STARD3,
FOSL1, CD5, SPATC1L, CPLX2, IL36RN, TSPAN18, GARRE1, WSCD2, FZD2, MRTO4, SPATA2L, SLC11A1, ZMIZ2, FZR1, ABHD12, EPHB2, ALOX15B, AK5, FMNL1, ISOC2, AGAP2, JUP, SHISA5, C3orf70, VWA3B,
GATAD2B, CLSTN1, SLC37A1, SOX12, FAM178B, ADRA2B, ADRA1B, PEDS1, LIMS2, PLA2R1, AKT1S1, MDFI, MAP1LC3A, TCF20, ALOX5AP, MPRIP, AGPAT3, FXYD4, CSMD2, DDIT4, KMT5A, CITED2, ERVFRD-1, PRICKLE3, TRAF3,
PHLDA1, KLHL6, VSTM2L, RGS9BP, KAT7, SHB, THSD4, PIN1, IKZF1, ZBTB7A, SGTA, ZCCHC24, SDK2, ABCD1, GGA1, NHERF2, SOX3, FAM53B, ADGRL1, CALY, CAPN15, PNCK, SAPCD2, TNFSF4, SETD1B,
MGAT1, PPP6R2, AK1, UBR2, CASKIN1, NXF2, CALB2, DIS3, SBK1, FLNB, BCL9L, TMEM121, UVRAG, PECAM1, DNAJC16, FXYD5, VSIG8, SHC1, DIP2C, ZDHHC17, SLC32A1, CD99L2, TMUB1, BICRA, ATP2A2,
COL5A1, SLC27A4, SPPL3, TMEM163, SOST, EHBP1L1, CHRNA4, ADAP1, REX1BD, MUC6, NUDT4, SSH3, CEBPB, IGDCC3, FBXW9, RHOB, PYY, NRXN3, LRRC14, SENP5, PSD2, IRGC, BEGAIN, LIN28A, MCC,
MCF2L2, RELT, PCBP2, CELF1, ATP11A, BDH1, ARHGAP44, PPP1R27, GREM2, PTPN7, UMPS, GNAI2, GUF1, CDK6, PNPLA2, SLC6A17, MROH5, RTL5, MAP3K10, MRPL23, FOXK1, ATP6V0A1, GRIK3, SKI, PAK4,
MEX3A, UBQLN4, PEX6, KCTD12, COX10, MICU1, PDLIM2, KCNQ4, MAFB, ABCB8, GAL3ST1, KLHL17, ZNF213, PRDM16, TFAP2A, CLEC16A, AAK1, ANK1, TSPAN17, CABP7, PRRT2, CNTFR, MAPRE3, TFAP2B, DGAT1,
ANAPC2, ZIC2, IGF1R, JUNB, MS4A15, GPRC5B, ARHGAP39, NRGN, NACC1, ZNF324B, ZNF512, BRD2, ZNF395, MMRN1, MAP6, UQCRB, E4F1, PSAPL1, STAT3, PREX1, SHROOM1, CAMTA2, DMAC2, UHMK1, PRIMA1,
CARM1, DPPA4, NPTX1, HSPA12A, PAX2, CNGB1, BTBD9, CLDN15, CCDC183, NYNRIN, ADCY9, MEF2D, PRDM14, PLVAP, NUCB1, ILDR2, TSN, SHISA2, IL16, SLC7A8, AKAP11, FBXL18, SLC35C1, MAPK4, SEPTIN1,
GPHN, SLC39A3, SS18L1, GLI3, DDR1, POLR2F, FBXL8, PFN2, BICRAL, LYRM9, SYN1, KAT8, KRT82, ALKBH7, FATE1, PHACTR4, AGFG1, CKM, TADA2B, EFNA5, C6orf141, RXRB, SMG7, GOLGA6L1, DMWD,
GRWD1, MSC, IPCEF1, ZFTA, CYB5R3, CEP170B, RAX, UBXN11, BICDL2, PRKCD, PLEKHM1, ZFAND3, CSNK1G2, ERG, FAM117A, TFCP2L1, C6orf15, OTX1, TOX, SH3RF3, ATOH8, NFIA, NEUROG1, SHANK3, ATP2B3,
PDPK1, ATP5F1D, SYN2, NDUFA11, CASZ1, TIGD5, GNB1, TOX2, SYNPO, FIZ1, CLSTN3, C10orf55, MPIG6B, BMP7, NHSL3, CLCN6, NUAK2, KCNC1, SMARCC2, LMNA, CDK5R2, SCRT1, GRB2, STK11, CYTH2,
APOL4, CNNM3, RAB37, ADAMTSL2, VWA1, IVD, SHANK2, REXO1, DEFB118, TCF4, GOLGA2, ATN1, CBARP, GRB10, LMTK1, ENO1, GPR173, IGSF21, LYPD5, DDR2, GPRIN1, RIC8A, SEC14L1, PLIN4, PRR12,
MARVELD1, PRSS22, ZNF555, CGGBP1, RAB3A, PRKCG, DBH, NRXN2, ZNF787, NANOS2, ALG1, LATS1, PFKL, SOX10, TTBK1, TIMM10B, IRGQ, UBALD1, EHD3, ETV6, HOXB1, RNF5, CAMK2B, ISM2, SYNGR1,
POP4, KRT3, CLHC1, TOMM40, CIRBP, PPAN, OGDHL, C17orf107, PLEC, CNBP, GRK2, TLN2, GADD45B, ZDHHC1, HSPG2, MGRN1, GAPDHS, NDOR1, SCMH1, MEFV, FOXE3, SEPTIN5, HIF3A, RASD2, FSTL4,
CORO6, TMEM184A, SYNGR3, HAND1, CARD10, INSR, GIT1, TSPYL2, PLXNA3, ZNF579, PLSCR3, QSOX2, IFIT5, ITGA2B, TOLLIP, MELTF, TXNDC16, HDAC10, TLR6, CLDN6, CBL, KRT17, LMF1, PLD4, SIN3B,
PPP1R12B, SH3GL1, LINGO1, METTL8, RIMS4, PTK2B, PLEKHM3, PARP10, MAPK8IP2, KCNQ1, NEUROD2, RASSF5, SSTR5, FRAT1, TGFB1I1, CTXN1, COLQ, FCRL6, GTF2H5, LAMA5, CTU1, FAM168B, SYNGAP1, CPSF7, RTL8B,
ZDHHC20, AZU1, BCAM, VGF, FKBP9, KREMEN1, C1QL1, ENPP7, LYNX1, FAM163B, KRTAP4-4, IGSF9B, DIDO1, CD79A, H2BC21, PWWP2A, RCN3, AP1M2, NXF2B, ZFHX3, PLXNB2, SORBS3, C11orf87, SCN3B, DUSP8,
GNG7, SLC2A6, NDRG1, NFIX, OTP, JAG2, REM2, STMN3, TSPAN14, MYOD1, SNED1, ABHD2, TUBB6, ZFP3, IRF8, MVK, ZBTB7B, JRK, RASA1, ATCAY, IGFBP6, GRINA, KRT2, APOA1, ICOSLG,
JOSD1, C1QTNF8, ANKRD23, CERS1, MGLL, FAIM2, ARID3B, UQCC3, GLYR1, SLC35E1, LRATD2, CBFA2T3, TRIM48, PPDPFL, ZFPL1, PRDM8, HCN2, C2, SCN4B, PFKFB4, TRIM67, NECAB2, CAMK2N2, MARCHF6, PPFIA3,
SPOCK2, HAUS3, SOX11, VPS37B, CIB2, PXMP4, HS6ST3, PALM, TULP1, ARHGEF7, OTOF, BTG2, MTSS2, NEURL1, TPGS1, EFHD2, PIP5K1C, OGG1, APBA2, NOTCH1, PPM1L, SLITRK5, CACFD1, CREBBP, NRARP,
CCDC33, ISLR2, VENTX, MICOS10, MAPK1, RYR2, ZBTB8A, SUSD4, USP11, PRRG2, ZBTB32, ESPN, GPIHBP1, TTC7B, N4BP3, GLTPD2, ZMIZ1, KIFC2, TAPBP, DLGAP3, SH3BP5L, ARFRP1, CD37, LPIN3, ZNF250,
WDR86, PDLIM1, RNF144B, CAPNS1, SPG7, CLEC4E, NFAM1, SLC12A6, RASA4, CCM2L, PIGZ, PPARA, HES5, CSNK1E, HOXA3, ABCA2, FAM43A, MICAL3, ELOF1, LRP3, RPTOR, FLNC, CORO1B, RTBDN, HS3ST3A1,
TUSC1, CABIN1, ATP5IF1, TPM3, KPNA6, MIEF1, LBH, LGI3, MBTD1, WNT3A, IER5L, PITPNM2, ENGASE, CARD11, NR5A1, ABCA13, ACOXL, NANOS1, CYP26B1, F2R, KCTD13, LRRC27, TRIM15, PITPNA, CDIPT,
MNX1, ARL8A, LMTK3, GALNT9, C1RL, MMP15, ADAMTS10, CD300LB, ZFPM1, CES3, LGI2, POLR2E, CCDC9B, ASB6, ZNF516, CACTIN, AK7, PRDM7, CEND1, ANTXR1, RNF39, JOSD2, LIME1, ABCA3, ZNF652,
PTPRS, CRCT1, B3GNT3, SLC34A3, TMEM179, CACNG8, G6PD, NXPH4, MAPK15, SPHK2, INAVA, MEN1, MAGI2, SACK1H, KCNAB3, AFF1, EXTL3, RNF169, MAP1A, RARA, MAPK8IP3, KIF21B, RAB35, ZNF469, MCF2L,
NUP50, FEZF2, SMAD3, PGBDF, COL18A1, ZNF740, ATF7, NAV2, LCNL1, HOMER2, TBC1D13, SPTBN4, NAT16, SLC2A1, FBLN7, ST6GALNAC4, SLC10A7, MED24, HEYL, TSPAN9, HMX1, HOXD13, PWWP2B, BABAM2, PRELP,
TP53I11, CHMP1A, TBX15, CTC1, NXF1, DNAJC5, POU3F1, CDC42BPB, ATP2A3, NXPE3, BBC3, NRROS, MTA1, ELOB, ZNF562, MAU2, FGD5, MYORG, CACNG7, C19orf47, ADCY7, KAT5, GOSR1, VWA5B2, TAF8,
GMEB2, TRIM36, B3GNT7, TET3, TPCN1, PNPO, RIN3, KDM2A, ICA1L, AURKA, TREM1, PTCD1, NCOR2, CCL17, GLT1D1, ANKS1B, CDT1, USP2, LRRC25, RPL29, WDR5, ENG, SPATA33, CSRP1, TBR1,
VIPR1, HRH4, KCTD10, RBPMS2, HLX, SNCB, MN1, CCSER2, SIGLEC12, PRRC2B, HIPK2, DCAF15, SMPD3, CACNG4, SLC8A2, TTLL10, MYLK4, AP2A2, BCORL1, SOBP, APLN, HOXC6, H2AX, YEATS2, CDA,
EFNA3, SLITRK1, CABP1, SHF, INKA2, SDF4, DHX33, IQSEC3, TTC3, EXOC7, DLGAP1, ASCL4, INPP5A, CSDC2, SCAMP3, CD180, SORCS1, TPPP, SBF1, CLIC3, ESR1, ANKS6, C19orf44, EP400, TNIK,
SFRP5, COL7A1, DACT2, PPP5C, SLC43A2, SLIT1, HNF4A, RABEP2, EFNA2, ARVCF, ST3GAL3, DIRAS1, CHD5, LINC02908, PTPN18, KDM6B, NPTXR, FXYD7, IGFLR1, DOT1L, U2AF2, SEPTIN9, PACSIN1, ASAP1, GOLGA6L6,
CHMP7, CELSR2, SLC41A1, MRAS, MYO18A, THTPA, PACS2, RASD1, RGL1, SCAMP4, EGFL7, INSM1, PDZD4, NCDN, SPATA31H1, HPCA, SCRT2, CELF4, MLLT1, RFT1, HDAC4, EEPD1, GOLGA3, IDH3A, ZMAT5,
GNAO1, LRRC15, CYCS, XIAP, TOR1AIP2, PHF24, PRKN, GPR137, GATC, ITPK1, ASCC2, SLC5A5, LDLRAD4, FHIT, LHX5, ZNF696, MAD2L2, UNC93B1, DOK3, DNM2, SH3PXD2B, GYS1, MRPL12, SESTD1, ZNF275,
MYO1G, NATD1, MARK2, NXN, DPF1, TRNAU1AP, PACS1, RLIM, AHR, MYH9, CNN2, CLIP2, TAB1, LPIN2, RNF220, C11orf96, CACNA1I, LFNG, FBXO10, TRAF1, NUMBL, EPN3, ZNF628, LAIR1, ZNF362,
RAB6B, ZCCHC3, H2AC25, LINC01465, TSPAN33, ENTPD2, TEKTL1, ENTPD1, PTPN1, FOXP3, PAPPA, NPTX2, ELL, KLRC3, SPRY3, CCDC102A, GSK3A, KCNN3, TUBA8, NDUFS8, CCDC57, ATAT1, MYO1D, SLC35D1, HDAC11,
CYP4F22, TAF6L, MOCS2, GMDS, C1QL4, ZFP36L1, XYLB, ITGA3, MACROD1, CTNNA1, ZNF282, KIFC3, ST3GAL1, RNF157, CEP104, CLOCK, EHD1, MATN1, RTL10, SPECC1L, STAC2, ZSCAN18, FOXP4, ACSF3, ZNF865,
CD79B, KDM4B, WNT11, STMN2, SKA3, LMNB2, MMEL1, CYP2S1, CRTC1, NAV3, APBA1, REPIN1, ASCL2, FSCN1, AKT1, CADM3, NALCN, GPAT4, KHDC3L, RUBCN, TMPRSS6, SEMA6C, CCDC27, MIDN, ADM2,
APBB2, NFRKB, MLLT6, MEGF6, PLAC4, MAST3, NOM1, SNX30, MTUS2, MTG1, TNNT1, SORCS2, BIRC5, ABAT, ARL3, MAFG, PICK1, CD209, PRODH, BARHL1, TAX1BP3, HOXC11, ARX, PPM1F, DLGAP4,
SLC25A35, SMAD4, RHOF, DTX1, TIPE1, BAIAP2, ZNF629, LIF, NKX2-2, CSGALNACT2, POM121L12, PHB2, GTPBP1, TNS2, MRGBP, ZNF385A, CALN1, RFX1, STRN4, RASGEF1C, FLI1, MYBPH, CDR2L, ZNF687, HOXB9,
TLX3, STXBP2, ACVR2B, C4orf51, INA, BZW2, TMC8, MICALL1, CDC42EP1, AP5Z1, ACO2, PPM1H, PODXL2, SLC7A1, LPCAT1, ODAD3, NSD1, DGKD, TNFAIP1, TBX10, S1PR2, GFAP, ARHGEF18, MCOLN1, ASPNAT,
CLEC7A, HMGA1, NCF1, SUN2, ABR, SRF, SFN, LSP1, BHMT2, ISL2, TTLL11, TFAP2C, ST7L, MMP25, GRIK5, BMP8A, HIP1R, C1orf21, PIP4K2A, C16orf86, TMEM143, STX1A, SH3BGRL2, PGAP6, MSX2,
POU6F1, PDRG1, NSD2, TAB3, PCGF2, ADARB2, XRRA1, RHPN2, ZDHHC3, ACTC1, MAF, MSI1, PRRT1, FBXL16, SLC22A20P, FXYD1, AGO4, ZNF234, PSMG3, IGLON5, HR, OPA3, TESK1, FAM43B, ARHGAP35,
FMNL3, SLC12A5, GPR107, SLC34A2, PCDH19, BCR, OLIG2, BORCS8, NPEPL1, KLC2, SOD3, CAMK2A, TRAF7, CDC123, TPSG1, RDM1, SP8, SLC23A1, CYTH1, CNNM4, TXNL4A, PITX3, TBC1D22B, FAM131B, APOE,
FRMD8, SLC25A23, SYVN1, SOX13, CMIP, CD2BP2, GLB1L2, CHMP6, PRTN3, REXO4, USP31, PLXNA1, SPATA2, ZNF512B, INO80D, TNFRSF8, CCDC97, KRT6A, CRB2, SIX6, CELF2, JUND, EXOC4, AQP1, NFASC,
ZIC1, SLC8B1, ATP8B2, NBL1, MAP4K2, SEC16A, CC2D1A, MAPKBP1, FLNA, HRAS, HELZ2, RUNX3, EMP3, TNRC18, PMF1, POLN, FAM167B, SYNDIG1, ARHGAP1, SPRY4, ADCY1, NKX3-2, CELSR3, EFHC2, ORAI2,
LRRC4B, FGF11, SLC7A5, FOXRED2, POMT2, SLC4A11, TECPR2, BANP, GPR153, FXYD6, CRIP2, IL17REL, ABL1, CCDC40, ACBD4, BBS5, XPO6, RNPEPL1, PRR15, FIBCD1, OSR1, LBX1, DHFR, TGFB1, IYD,
ATP5MF-PTCD1, PRKCSH, ATP6V0E2, ARL17A, MBP, DNAJB2, CACNG5, GAS1, PHOSPHO1, LRATD1, PPDPF, SCYL1, HCST, HOXD9, PDE12, SLC24A4, DCLK1, ILF3, RAB22A, C8orf82, LAPTM5, MVB12A, MXD4, CISD3, ATP6V1C1,
CDKN1A, NKIRAS2, ACE, STAM, CDHR1, PCGF3, PIK3C2B, FNDC5, TACC3, DTX3, NGFR, SMPD1, DPY19L1, PYCR2, TBX1, MGP, DIO3, TMEM86B, EBF4, ZC3H18, NTNG2, GALNT17, AP1B1, MYO1F, ZNF827,
C10orf105, ATP1A3, HOXC10, SNRNP27, BAIAP3, DISP3, MEIS1, TMEM63C, TOR4A, PITX1, MKNK2, ARHGAP23, HIC2, CLEC2L, CAMKK1, GDI1, MSRB1, TMEM120B, UNKL, SRCIN1, CILP2, TMEM127, REEP2, PBX2, ELAVL3,
EEF1A2, ZC3H7B, OTUD6A, EEF2, EXTL1, ACOX3, KLLN, RALGAPA2, HNF1A, WWP2, RRP1B, MAFK, RBFA, TSPOAP1, IP6K1, TBC1D22A, SOX1, UNK, RGS19, POGLUT3, CDH23, ZFR2, ANKRD13C-DT, FBXL19, NLGN3,
STUM, LZTS1, KAZN, PCSK6, TLCD3B, E2F1, AMDHD1, AMFR, KMT5C, SIK1, H6PD, RNF44, EML3, FOXE1, RRP1, CELSR1, EPG5, MRPL4, PTBP1, KNDC1, PTGES2, RPL28, AVP, NCCRP1, UBE2E2,
EGR4, MAFF, ATAD3C, MEGF9, SPTB, KY, KCNC3, NRG2, KCNAB2, VPS53, C10orf90, ANO7, BCL2L11, CAVIN1, AQP2, LSM12, SGPL1, CCND1, CD177, ABCB9, EDC3, RGMA, GRK6, ABCF2, OTUB1,
TRMU, ALX4, CNTNAP2, SYNDIG1L, FLT4, ZNF653, SLC29A4, GRK1, GYG2, ABHD17A, NEFL, PCIF1, DMPK, BMP8B, NONO, CCDC85C, FAM193A, BEND7, MVB12B, SMTN, R3HDM4, ELFN2, TUBB, KDM1B, POFUT2,
DOCK8-AS1, MPPED2, LGMN, CASR, RBM33, EPHB3, NUB1, KIF26A, AGO1, SYNGR2, NPB, AFAP1, ZBTB39, CLCN7, WSCD1, LRSAM1, PACSIN2, GIGYF1, TANC2, L1CAM, GRAMD1A, SART1, ACAN, AMH, RANBP3,
ULK1, PRR11, PDE4A, KLK9, KIAA0319, ALAD, SFXN3, GUCA2A, DECR2, BAHCC1, SIX2, MACROH2A2, ARHGDIA, SPPL2B, KLHL30, MAN1B1, SNX27, MBD2, DOK2, PTPN14, ADAMTS7, DPP9, SLC39A7, IL18BP, GATAD2A,
DAGLA, OST4, IQCE, LARS2, MRC2, MSANTD1, USP22, DLG4, UBN1, PIK3R2, DOK7, GNA15, FAM199X, ELAVL1, SLC52A3, YIF1B, IGF2, STX1B, GRB7, ABL2, IGFBP2, STK17B, MAN1C1, RIPK1
